GO0005160 transforming growth factor beta receptor binding
Homo sapiens, miEAA, miRWalk GO mature

microRNAs (24):
- hsa-miR-21-5p
- hsa-miR-17-5p
- hsa-miR-302a-3p
- hsa-miR-218-5p
- hsa-miR-324-5p
- hsa-miR-18a-5p
- hsa-miR-302d-3p
- hsa-miR-335-5p
- hsa-miR-375-3p
- hsa-miR-628-3p
- hsa-miR-141-3p
- hsa-miR-92a-3p
- hsa-miR-103a-3p
- hsa-miR-193b-3p
- hsa-miR-200b-3p
- hsa-miR-155-5p
- hsa-miR-652-3p
- hsa-miR-122-5p
- hsa-miR-320a-3p
- hsa-miR-505-5p
- hsa-miR-101-3p
- hsa-miR-484
- hsa-miR-200a-3p
- hsa-miR-181a-5p
